increased circulating von Willebrand factor level
Mus musculus, Mouse Genome Informatics, Mammalian Phenotype annotations of single-gene genotypes

elevated blood level of the large multimeric glycoprotein produced by vascular endothelial cells and megakaryocytes that chaperones blood coagulation cofactor factor VIII and tethers platelets to the injured blood vessel wall

Identifier: MP:0031165
Synonyms: increased circulating VWF level; increased circulating vWF level
Parent terms: is a increased circulating protein level; is a abnormal circulating von Willebrand factor level

Genes whose perturbation gives this phenotype (2):
- Rabggta (Rab geranylgeranyl transferase, a subunit): Rabggta<gm>/Rabggta<gm> PMID:8490171
- Adamts13 (ADAM metallopeptidase with thrombospondin type 1 motif 13): Adamts13<tm1Dgi>/Adamts13<tm1Dgi> PMID:16200209
